# PD232214

Organism: Homo sapiens
Source: Probes & Drugs

Targets (5):
- FTL (ferritin light chain): biochemical pActivity 4.65
- LMNA (lamin A/C): biochemical pActivity 7.95
- MAPT (microtubule associated protein tau): biochemical pActivity 5.6
- THRB (thyroid hormone receptor beta): biochemical pActivity 4.6
- TP53 (tumor protein p53): biochemical pActivity 5.3
